microRNA set: GO0042734 presynaptic membrane
Species: Homo sapiens
Database: miEAA, miRWalk GO mature

microRNAs (42):
hsa-let-7b-5p, hsa-let-7d-5p, hsa-miR-1-3p, hsa-miR-103a-3p, hsa-miR-1229-3p, hsa-miR-124-3p, hsa-miR-125b-5p, hsa-miR-128-3p, hsa-miR-142-3p, hsa-miR-148b-3p, hsa-miR-155-5p, hsa-miR-16-5p, hsa-miR-181b-5p, hsa-miR-183-5p, hsa-miR-186-5p, hsa-miR-192-5p, hsa-miR-193b-3p, hsa-miR-196a-5p, hsa-miR-200a-3p, hsa-miR-215-5p, hsa-miR-22-3p, hsa-miR-221-3p, hsa-miR-26b-5p, hsa-miR-296-5p, hsa-miR-30a-5p,
hsa-miR-30c-5p, hsa-miR-30d-5p, hsa-miR-320a-3p, hsa-miR-320b, hsa-miR-331-3p, hsa-miR-335-5p, hsa-miR-34a-5p, hsa-miR-378a-3p, hsa-miR-454-3p, hsa-miR-455-3p, hsa-miR-766-3p, hsa-miR-769-5p, hsa-miR-877-3p, hsa-miR-877-5p, hsa-miR-92a-3p, hsa-miR-93-3p, hsa-miR-98-5p
